Organism: Homo sapiens
Source: miEAA, GO Annotations indirect mature

microRNAs (414):
hsa-let-7c-5p, hsa-let-7e-5p, hsa-miR-1-3p, hsa-miR-100-3p, hsa-miR-101-3p, hsa-miR-103a-3p, hsa-miR-106a-5p, hsa-miR-106b-5p, hsa-miR-107, hsa-miR-10a-3p, hsa-miR-10b-3p, hsa-miR-10b-5p, hsa-miR-1179, hsa-miR-1182, hsa-miR-1207-5p, hsa-miR-1208, hsa-miR-122-5p, hsa-miR-1226-3p, hsa-miR-1228-3p, hsa-miR-122b-5p, hsa-miR-124-3p, hsa-miR-1249-5p, hsa-miR-125b-1-3p, hsa-miR-125b-5p, hsa-miR-126-3p,
hsa-miR-126-5p, hsa-miR-1260a, hsa-miR-1260b, hsa-miR-1267, hsa-miR-128-1-5p, hsa-miR-128-2-5p, hsa-miR-128-3p, hsa-miR-1283, hsa-miR-1295b-5p, hsa-miR-1303, hsa-miR-1304-3p, hsa-miR-130a-3p, hsa-miR-130b-3p, hsa-miR-133a-3p, hsa-miR-133b, hsa-miR-1343-5p, hsa-miR-135a-3p, hsa-miR-137-3p, hsa-miR-141-3p, hsa-miR-142-3p, hsa-miR-142-5p, hsa-miR-143-3p, hsa-miR-145-5p, hsa-miR-148a-3p, hsa-miR-148b-3p,
hsa-miR-150-3p, hsa-miR-153-5p, hsa-miR-155-5p, hsa-miR-15a-5p, hsa-miR-15b-5p, hsa-miR-16-5p, hsa-miR-17-5p, hsa-miR-181a-5p, hsa-miR-181d-3p, hsa-miR-182-5p, hsa-miR-183-3p, hsa-miR-186-5p, hsa-miR-187-3p, hsa-miR-187-5p, hsa-miR-188-3p, hsa-miR-1909-3p, hsa-miR-1912-3p, hsa-miR-1915-3p, hsa-miR-192-5p, hsa-miR-193a-3p, hsa-miR-193a-5p, hsa-miR-193b-3p, hsa-miR-195-5p, hsa-miR-196a-5p, hsa-miR-196b-5p,
hsa-miR-197-3p, hsa-miR-1976, hsa-miR-199a-5p, hsa-miR-19a-3p, hsa-miR-19b-3p, hsa-miR-200a-3p, hsa-miR-200a-5p, hsa-miR-203a-3p, hsa-miR-20a-3p, hsa-miR-20a-5p, hsa-miR-20b-5p, hsa-miR-21-5p, hsa-miR-211-5p, hsa-miR-2113, hsa-miR-214-3p, hsa-miR-215-5p, hsa-miR-217-5p, hsa-miR-218-5p, hsa-miR-221-3p, hsa-miR-221-5p, hsa-miR-222-3p, hsa-miR-222-5p, hsa-miR-223-3p, hsa-miR-23a-3p, hsa-miR-23a-5p,
hsa-miR-23b-5p, hsa-miR-24-3p, hsa-miR-25-3p, hsa-miR-26a-5p, hsa-miR-26b-5p, hsa-miR-27a-3p, hsa-miR-27b-3p, hsa-miR-296-3p, hsa-miR-298, hsa-miR-29a-3p, hsa-miR-29b-3p, hsa-miR-29c-3p, hsa-miR-301a-3p, hsa-miR-301b-3p, hsa-miR-302a-5p, hsa-miR-302b-5p, hsa-miR-302c-5p, hsa-miR-302d-5p, hsa-miR-30a-3p, hsa-miR-30a-5p, hsa-miR-30c-5p, hsa-miR-30d-3p, hsa-miR-30e-3p, hsa-miR-31-5p, hsa-miR-3126-5p,
hsa-miR-3143, hsa-miR-3144-3p, hsa-miR-3150a-3p, hsa-miR-3156-3p, hsa-miR-3162-3p, hsa-miR-3174, hsa-miR-3175, hsa-miR-3189-5p, hsa-miR-32-5p, hsa-miR-3202, hsa-miR-320a-3p, hsa-miR-328-3p, hsa-miR-331-3p, hsa-miR-335-5p, hsa-miR-338-5p, hsa-miR-339-5p, hsa-miR-340-5p, hsa-miR-342-3p, hsa-miR-34a-3p, hsa-miR-34a-5p, hsa-miR-34b-5p, hsa-miR-34c-3p, hsa-miR-3529-3p, hsa-miR-3606-3p, hsa-miR-3612,
hsa-miR-3619-5p, hsa-miR-3622a-3p, hsa-miR-3622b-3p, hsa-miR-363-3p, hsa-miR-365a-3p, hsa-miR-3661, hsa-miR-3666, hsa-miR-367-3p, hsa-miR-367-5p, hsa-miR-3679-3p, hsa-miR-3680-5p, hsa-miR-3688-5p, hsa-miR-3690, hsa-miR-3691-5p, hsa-miR-370-3p, hsa-miR-374a-5p, hsa-miR-375-3p, hsa-miR-376b-5p, hsa-miR-376c-5p, hsa-miR-378a-3p, hsa-miR-378b, hsa-miR-378c, hsa-miR-378d, hsa-miR-378e, hsa-miR-378f,
hsa-miR-378h, hsa-miR-378i, hsa-miR-382-5p, hsa-miR-3927-5p, hsa-miR-3934-3p, hsa-miR-3939, hsa-miR-3960, hsa-miR-3973, hsa-miR-3976, hsa-miR-409-3p, hsa-miR-421, hsa-miR-422a, hsa-miR-424-5p, hsa-miR-4255, hsa-miR-4275, hsa-miR-4276, hsa-miR-4279, hsa-miR-4282, hsa-miR-4287, hsa-miR-4295, hsa-miR-4302, hsa-miR-4325, hsa-miR-4328, hsa-miR-433-3p, hsa-miR-4330,
hsa-miR-4423-5p, hsa-miR-4436b-3p, hsa-miR-4446-3p, hsa-miR-4446-5p, hsa-miR-4467, hsa-miR-4469, hsa-miR-4474-3p, hsa-miR-4476, hsa-miR-4477a, hsa-miR-452-5p, hsa-miR-4524a-5p, hsa-miR-4524b-5p, hsa-miR-454-3p, hsa-miR-455-3p, hsa-miR-4632-3p, hsa-miR-4632-5p, hsa-miR-4645-3p, hsa-miR-4656, hsa-miR-4667-5p, hsa-miR-4685-3p, hsa-miR-4695-5p, hsa-miR-4700-5p, hsa-miR-4713-5p, hsa-miR-4714-3p, hsa-miR-4719,
hsa-miR-4721, hsa-miR-4722-3p, hsa-miR-4723-5p, hsa-miR-4752, hsa-miR-4760-3p, hsa-miR-4760-5p, hsa-miR-4765, hsa-miR-4775, hsa-miR-4786-3p, hsa-miR-4795-3p, hsa-miR-4795-5p, hsa-miR-4798-3p, hsa-miR-4802-5p, hsa-miR-483-5p, hsa-miR-490-3p, hsa-miR-495-3p, hsa-miR-497-5p, hsa-miR-498-5p, hsa-miR-5009-5p, hsa-miR-500b-3p, hsa-miR-5010-3p, hsa-miR-503-5p, hsa-miR-504-5p, hsa-miR-505-3p, hsa-miR-506-5p,
hsa-miR-5089-5p, hsa-miR-510-3p, hsa-miR-511-5p, hsa-miR-512-5p, hsa-miR-513a-3p, hsa-miR-513c-3p, hsa-miR-514a-5p, hsa-miR-5191, hsa-miR-519a-3p, hsa-miR-519b-3p, hsa-miR-519c-3p, hsa-miR-519d-3p, hsa-miR-520a-5p, hsa-miR-520g-3p, hsa-miR-520h, hsa-miR-525-5p, hsa-miR-526b-3p, hsa-miR-532-3p, hsa-miR-548aa, hsa-miR-548ac, hsa-miR-548aj-5p, hsa-miR-548ap-3p, hsa-miR-548av-3p, hsa-miR-548bb-3p, hsa-miR-548c-3p,
hsa-miR-548d-3p, hsa-miR-548f-5p, hsa-miR-548g-5p, hsa-miR-548h-3p, hsa-miR-548l, hsa-miR-548t-3p, hsa-miR-548v, hsa-miR-548x-5p, hsa-miR-548z, hsa-miR-558, hsa-miR-5586-3p, hsa-miR-5587-5p, hsa-miR-5590-3p, hsa-miR-5680, hsa-miR-5688, hsa-miR-5692a, hsa-miR-5698, hsa-miR-577, hsa-miR-588, hsa-miR-590-3p, hsa-miR-590-5p, hsa-miR-592, hsa-miR-6069, hsa-miR-607, hsa-miR-6079,
hsa-miR-6132, hsa-miR-615-3p, hsa-miR-6165, hsa-miR-619-3p, hsa-miR-619-5p, hsa-miR-621, hsa-miR-624-3p, hsa-miR-628-5p, hsa-miR-629-3p, hsa-miR-631, hsa-miR-633, hsa-miR-646, hsa-miR-6499-5p, hsa-miR-650, hsa-miR-6501-5p, hsa-miR-6506-5p, hsa-miR-6507-5p, hsa-miR-6515-5p, hsa-miR-653-5p, hsa-miR-659-3p, hsa-miR-664b-5p, hsa-miR-665, hsa-miR-671-5p, hsa-miR-6722-3p, hsa-miR-6727-3p,
hsa-miR-6731-5p, hsa-miR-6733-3p, hsa-miR-6735-5p, hsa-miR-6740-3p, hsa-miR-6747-3p, hsa-miR-6755-3p, hsa-miR-6757-3p, hsa-miR-6758-5p, hsa-miR-6760-3p, hsa-miR-6761-5p, hsa-miR-6763-5p, hsa-miR-6764-5p, hsa-miR-6777-3p, hsa-miR-6781-5p, hsa-miR-6795-5p, hsa-miR-6797-5p, hsa-miR-6814-5p, hsa-miR-6820-5p, hsa-miR-6825-5p, hsa-miR-6826-3p, hsa-miR-6828-5p, hsa-miR-6832-3p, hsa-miR-6836-5p, hsa-miR-6838-5p, hsa-miR-6843-3p,
hsa-miR-6845-3p, hsa-miR-6848-3p, hsa-miR-6849-3p, hsa-miR-6852-5p, hsa-miR-6856-5p, hsa-miR-6864-5p, hsa-miR-6867-3p, hsa-miR-6868-5p, hsa-miR-6870-5p, hsa-miR-6873-5p, hsa-miR-6875-5p, hsa-miR-6876-5p, hsa-miR-6879-5p, hsa-miR-6882-5p, hsa-miR-6887-5p, hsa-miR-6895-3p, hsa-miR-7-1-3p, hsa-miR-7-2-3p, hsa-miR-7-5p, hsa-miR-7106-5p, hsa-miR-7107-5p, hsa-miR-7108-5p, hsa-miR-711, hsa-miR-7111-5p, hsa-miR-7113-3p,
hsa-miR-7114-5p, hsa-miR-7154-5p, hsa-miR-7159-5p, hsa-miR-744-3p, hsa-miR-744-5p, hsa-miR-759, hsa-miR-761, hsa-miR-765, hsa-miR-766-3p, hsa-miR-7703, hsa-miR-7843-5p, hsa-miR-7845-5p, hsa-miR-7849-3p, hsa-miR-7851-3p, hsa-miR-7977, hsa-miR-8056, hsa-miR-8058, hsa-miR-8060, hsa-miR-8061, hsa-miR-8062, hsa-miR-8072, hsa-miR-8073, hsa-miR-8075, hsa-miR-8085, hsa-miR-8089,
hsa-miR-8485, hsa-miR-873-5p, hsa-miR-875-5p, hsa-miR-885-3p, hsa-miR-885-5p, hsa-miR-891a-3p, hsa-miR-892c-5p, hsa-miR-9-5p, hsa-miR-92a-3p, hsa-miR-92b-3p, hsa-miR-93-5p, hsa-miR-939-5p, hsa-miR-96-5p, hsa-miR-98-5p

microRNA set: positive regulation of neuron apoptotic process (GO:0043525)
